Disease: carnitine palmitoyltransferase II deficiency
Species: Homo sapiens
Database: Alliance of Genome Resources disease annotations
Description: A lipid metabolism disorder characterized by an enzymatic defect that prevents long-chain fatty acids from being transported into the mitochondria.
Identifier: DOID:0060235
Synonyms: carnitine palmitoyl transferase 2 deficiency; carnitine palmitoyltransferase 2 deficiency; carnitine palmitoyltransferase deficiency type 2; CPT2 deficiency; CPT-II; CPT II deficiency
Parent terms: is a lipid metabolism disorder
Evidence codes: IAGP association of genotype and phenotype

Associated genes (1):
- CPT2 (carnitine palmitoyltransferase 2): implicated, IAGP
